# regulation of mitophagy

Organism: Mus musculus
Source: Gene Ontology annotations
Aspect: biological process
Evidence codes: IEA electronic annotation; IGI genetic interaction; IMP mutant phenotype; ISO sequence orthology

Any process that modulates the frequency, rate or extent of macromitophagy.

Genes annotated directly (6):
- Adcy10 (adenylate cyclase 10): involved in, ISO
- Bnip3l (BCL2/adenovirus E1B interacting protein 3-like): involved in, IGI with Bnip3l (occurs in erythroid lineage cell) PMID:20200478
- Cttn (cortactin): involved in, IMP PMID:20457763
- Fbxw7 (F-box and WD-40 domain protein 7): involved in, ISO
- Parl (presenilin associated, rhomboid-like): involved in, IMP PMID:21355049
- Vdac1 (voltage-dependent anion channel 1): involved in, IMP PMID:25470454

Genes annotated directly: involved in, IEA; ISO (4):
Dnm1l Srebf1 Fkbp8 Gsk3a

Further genes annotated to more specific terms (37):
- Ambra1 (autophagy/beclin 1 regulator 1)
- Atg7 (autophagy related 7)
- Atp5if1 (ATP synthase inhibitory factor subunit 1)
- Cdc37 (cell division cycle 37)
- Cers1 (ceramide synthase 1)
- Clec16a (C-type lectin domain family 16, member A)
- Dele1 (DAP3 binding cell death enhancer 1)
- Eif2ak1 (eukaryotic translation initiation factor 2 alpha kinase 1)
- Fbxl4 (F-box and leucine-rich repeat protein 4)
- Fbxo7 (F-box protein 7)
- Gba1 (glucosylceramidase beta 1)
- Hdac6 (histone deacetylase 6)
- Hk2 (hexokinase 2)
- Htra2 (HtrA serine peptidase 2)
- Htt (huntingtin)
- Huwe1 (HECT, UBA and WWE domain containing 1)
- Igtp (interferon gamma induced GTPase)
- Irgm1 (immunity-related GTPase family M member 1)
- Irgm2 (immunity-related GTPase family M member 2)
- Mul1 (mitochondrial ubiquitin ligase activator of NFKB 1)
- Nod2 (nucleotide-binding oligomerization domain containing 2)
- Oma1 (OMA1 zinc metallopeptidase)
- Pink1 (PTEN induced putative kinase 1)
- Pptc7 (PTC7 protein phosphatase homolog)
- Prkn (parkin RBR E3 ubiquitin protein ligase)
- Rnf41 (ring finger protein 41)
- Slc25a4 (solute carrier family 25 (mitochondrial carrier, adenine nucleotide translocator), member 4)
- Slc25a5 (solute carrier family 25 (mitochondrial carrier, adenine nucleotide translocator), member 5)
- Stub1 (STIP1 homology and U-Box containing protein 1)
- Tigar (Trp53 induced glycolysis regulatory phosphatase)
- Tomm7 (translocase of outer mitochondrial membrane 7)
- Trp53 (transformation related protein 53)
- Tspo (translocator protein)
- Ube2a (ubiquitin-conjugating enzyme E2A)
- Usp30 (ubiquitin specific peptidase 30)
- Vps13c (vacuolar protein sorting 13C)
- Vps13d (vacuolar protein sorting 13D)

Identifier: GO:1901524
Synonyms: regulation of macromitophagy
Parent terms: is a regulation of macroautophagy; is a regulation of autophagy of mitochondrion
Regulates: regulates mitophagy
Child terms with annotated genes: negative regulation of mitophagy (11); positive regulation of mitophagy (28); regulation of type 2 mitophagy (13)
